Organism: Homo sapiens
Source: Human Reference Atlas ASCT+B tables
Organ: peripheral nervous system
References: Chang (2018) http://dx.doi.org/10.1007/s12264-017-0132-3; Http://dx.doi.org/10.1007/s12264-017-0132-3; Waxman (2014) http://dx.doi.org/10.1038/nn.3602; http://dx.doi.org/10.1038/nn.3602; Li (2018) https://doi.org/10.1523/JNEUROSCI.0899-17.2017

Protein markers (1):
SCN9A

Cell type: cervical dorsal root ganglion Nav1.7 neuron, peripheral nervous system
Located in: Cervical dorsal root ganglion
